Organism: Homo sapiens
Source: miEAA, miRPathDB GO Biological process mature

microRNAs (9):
- hsa-miR-324-5p
- hsa-miR-101-3p
- hsa-miR-34a-5p
- hsa-miR-3162-3p
- hsa-miR-34a-3p
- hsa-miR-1203
- hsa-miR-376c-3p
- hsa-miR-93-5p
- hsa-miR-221-3p

microRNA set: protein sumoylation
